# positive regulation of phospholipid scramblase activity

Organism: Mus musculus
Source: Gene Ontology annotations
Aspect: biological process
Evidence codes: ISO sequence orthology

Any process that activates or increases the frequency, rate or extent of phospholipid scramblase activity.

Genes annotated directly (1):
- Prkcd (protein kinase C, delta): involved in, ISO

Identifier: GO:1900163
Synonyms: up regulation of phospholipid scramblase activity; up-regulation of phospholipid scramblase activity; upregulation of phospholipid scramblase activity
Parent terms: is a positive regulation of transporter activity
